Disease: Liver Neoplasms
Species: Homo sapiens
Database: Rat Genome Database disease ontology annotations
Identifier: DOID:9007188
Synonyms: hepatic neoplasm; hepatic neoplasms; liver neoplasm; neoplasm of liver; neoplasm of the liver
Parent terms: is a liver disease; is a Neoplasms by Site
Child terms with annotated genes: liver cancer (5452); Experimental Liver Neoplasms (166); liver benign neoplasm (36)
Further genes annotated only to more specific terms: 5438
Evidence codes: EXP inferred from experiment; IAGP association of genotype and phenotype; ISO sequence orthology

Genes annotated directly (152):
- ABTB3 (ankyrin repeat and BTB domain containing 3): EXP from CTD PMID:19233941
- CYP2E1 (cytochrome P450 family 2 subfamily E member 1): EXP from CTD PMID:17093202
- CHN2: EXP from CTD PMID:19233941
- EXOSC2 (exosome component 2): EXP from CTD PMID:19233941
- ABL1 (ABL proto-oncogene 1, non-receptor tyrosine kinase): EXP from CTD PMID:19233941
- UGDH: EXP from CTD PMID:17114358
- NFE2L2: EXP from CTD PMID:20722399
- MYO5B: EXP from CTD PMID:25058030
- HSDL2: EXP from CTD PMID:25058030
- SLC2A1: EXP from CTD PMID:26943884
- HRAS: EXP from CTD PMID:10874023
- PRKCE: EXP from CTD PMID:19233941
- CCR4: EXP from CTD PMID:19233941
- TRIO: EXP from CTD PMID:19233941
- IL2: EXP from CTD PMID:18298334
- HULC: EXP from CTD PMID:28765279
- HIGD2A: EXP from CTD PMID:19233941
- IFT88: EXP from CTD PMID:9362446
- ANXA2: EXP from CTD PMID:19233941
- MSH6: IAGP from ClinVar PMID:25741868
- LINGO2: EXP from CTD PMID:19233941
- TNK2: EXP from CTD PMID:19233941
- ASIP: ISO from CTD PMID:15175105
- MACIR: EXP from CTD PMID:30705370
- FHIT: EXP from CTD PMID:12112319
- XPA: EXP from CTD PMID:24084170
- IFNA1: EXP from CTD PMID:14633663
- TCF4: EXP from CTD PMID:19233941
- WDR17: EXP from CTD PMID:19233941
- NUDT7: EXP from CTD PMID:25058030
- SRMS: EXP from CTD PMID:19233941
- RAF1: EXP from CTD PMID:19499222
- IL12A: EXP from CTD PMID:17326190
- SLC66A3: EXP from CTD PMID:25058030
- TTLL9 (tubulin tyrosine ligase like 9): EXP from CTD PMID:19233941
- CDKN1B: EXP from CTD PMID:16391232
- YIF1A: EXP from CTD PMID:19233941
- JUN: EXP from CTD PMID:12127263
- NEAT1: EXP from CTD PMID:27064257
- GADL1: EXP from CTD PMID:19233941
- ZSCAN22: EXP from CTD PMID:19233941
- SIX3: EXP from CTD PMID:19233941
- STAT5B (signal transducer and activator of transcription 5B): exacerbates, ISO PMID:24838184
- CTNNB1: EXP from CTD PMID:10467420
- APC: EXP from CTD PMID:27064257; IAGP from ClinVar PMID:25741868
- CDKN1A (cyclin dependent kinase inhibitor 1A): EXP from CTD PMID:33010264
- IGF2: EXP from CTD PMID:12127304
- NAT2: EXP from CTD PMID:19666988
- NOP16: EXP from CTD PMID:19233941
- BAP1: EXP from CTD PMID:25231345
- KRT18: EXP from CTD PMID:19409407
- CIDEA: EXP from CTD PMID:25058030
- MIR148A: EXP from CTD PMID:32268151
- DCD: EXP from CTD PMID:20195826
- MMP14: EXP from CTD PMID:33010264
- CCDC134 (coiled-coil domain containing 134): EXP from CTD PMID:19233941
- TGFA: EXP from CTD PMID:8807143
- SNHG11: EXP from CTD PMID:17114358
- ASNS: EXP from CTD PMID:28108177
- PPARG: EXP from CTD PMID:20143881
- GRIK2: EXP from CTD PMID:30705370
- NUDCD3: EXP from CTD PMID:19233941
- TRMT11 (tRNA methyltransferase 11): EXP from CTD PMID:30705370
- CDKN2A: EXP from CTD PMID:12378512
- FLCN: EXP from CTD PMID:19233941
- ESM1 (endothelial cell specific molecule 1): EXP from CTD PMID:28108177
- TTC39A: EXP from CTD PMID:17114358
- LARGE1: EXP from CTD PMID:19233941
- LINC-ROR: EXP from CTD PMID:36576707
- NR1I3: EXP from CTD PMID:19233941
- CPT1B (carnitine palmitoyltransferase 1B): EXP from CTD PMID:25058030
- MALAT1: EXP from CTD PMID:27064257
- TNFSF10: EXP from CTD PMID:18980244
- TP53 (tumor protein p53): EXP from CTD PMID:12378512
- PLS1: EXP from CTD PMID:17114358
- TNF (tumor necrosis factor): EXP from CTD PMID:24183702
- PHGDH: EXP from CTD PMID:28108177
- MIR29A (microRNA 29a): EXP from CTD PMID:21175813
- MYC (MYC proto-oncogene, bHLH transcription factor): EXP from CTD PMID:11532874
- PPARA: EXP from CTD PMID:20143881
- RTP3: EXP from CTD PMID:17693185
- OAT: EXP from CTD PMID:28108177
- ITIH1: EXP from CTD PMID:17114358
- DICER1: EXP from CTD PMID:24478143
- ANXA4: EXP from CTD PMID:19233941
- NCOR1: EXP from CTD PMID:27064257
- KRT8: EXP from CTD PMID:19409407
- TOX3: EXP from CTD PMID:28108177
- SNX10: EXP from CTD PMID:28108177
- SLC11A2 (solute carrier family 11 member 2): EXP from CTD PMID:19233941
- PSMA4: EXP from CTD PMID:20195826
- ATP7B: EXP from CTD PMID:11509115 | onset, ISO PMID:11509115
- HCFC1: EXP from CTD PMID:19255062
- GJB1: EXP from CTD PMID:2559087
- SLC40A1: EXP from CTD PMID:21785164
- LTF (lactotransferrin): EXP from CTD PMID:12079509
- CRABP1: EXP from CTD PMID:19233941
- PTER: EXP from CTD PMID:25058030
- HEBP2: EXP from CTD PMID:25058030
- TMEM132D: EXP from CTD PMID:19233941
- MACROD2: EXP from CTD PMID:27064257
- ADAMTS17: EXP from CTD PMID:19233941
- CCNH: EXP from CTD PMID:30705370
- KRAS: EXP from CTD PMID:10629081
- SCD: EXP from CTD PMID:12419843
- FOSB: EXP from CTD PMID:26411935
- STAT3: EXP from CTD PMID:12957465
- CCND1: EXP from CTD PMID:27064257
- EFNB2: EXP from CTD PMID:19233941
- TOP1: EXP from CTD PMID:30132517
- APCS (amyloid P component, serum): EXP from CTD PMID:20195826
- HGF: EXP from CTD PMID:8807143
- EGLN3: EXP from CTD PMID:28108177
- XPC: EXP from CTD PMID:24084170
- GPX1: treatment, ISO PMID:26147624
- ANXA7: EXP from CTD PMID:25058030
- ZDHHC2: EXP from CTD PMID:25058030
- GPX3: EXP from CTD PMID:20195826
- IL12B: EXP from CTD PMID:17326190
- HERC3: EXP from CTD PMID:19233941
- SLC38A9: EXP from CTD PMID:19233941
- CLSTN2: EXP from CTD PMID:19233941
- GPER1: EXP from CTD PMID:30641053
- ACOT1: EXP from CTD PMID:25058030
- CSF3: EXP from CTD PMID:9018096
- TOP2A (DNA topoisomerase II alpha): EXP from CTD PMID:30132517
- GSTM1: EXP from CTD PMID:21214675
- CDKN2B (cyclin dependent kinase inhibitor 2B): EXP from CTD PMID:33010264
- HMOX1 (heme oxygenase 1): EXP from CTD PMID:17002867
- SPATA21: EXP from CTD PMID:19233941
- CXCL1: EXP from CTD PMID:33010264
- DPP10: EXP from CTD PMID:19233941
- WSCD1: EXP from CTD PMID:19233941
- NR1H4: EXP from CTD PMID:23178280
- DACT2 (dishevelled binding antagonist of beta catenin 2): EXP from CTD PMID:25058030
- DDX54: EXP from CTD PMID:19233941
- PDRG1: EXP from CTD PMID:19233941
- NDRG1: EXP from CTD PMID:15341671
- CGREF1: EXP from CTD PMID:28108177
- AHR: EXP from CTD PMID:19996281
- CSF2 (colony stimulating factor 2): EXP from CTD PMID:17326190
- ASH1L: EXP from CTD PMID:27064257
- STAC3: EXP from CTD PMID:28108177
- BRAF: EXP from CTD PMID:17514646
- FST: EXP from CTD PMID:12203361
- GPX2: EXP from CTD PMID:28108177
- GNMT: EXP from CTD PMID:21137059
- MAPK14: EXP from CTD PMID:17468757
- ESR1: EXP from CTD PMID:16712894
- PTPRO: EXP from CTD PMID:19233941
- TERT: EXP from CTD PMID:27064257
- PRICKLE2: EXP from CTD PMID:19233941
